Organism: Mus musculus
Source: Gene Ontology annotations
Aspect: biological process
Evidence codes: ISO sequence orthology

Genes annotated directly (1):
- Npm1 (nucleophosmin 1): involved in, ISO

GO term: regulation of eIF2 alpha phosphorylation by dsRNA
Any process that modulates the rate, frequency, or extent of eIF2 alpha phosphorylation as a cellular response to double-stranded RNA.
Identifier: GO:0060735
Synonyms: regulation of eIF2 alpha phosphorylation by double-stranded RNA
Parent terms: is a regulation of protein phosphorylation; is a regulation of translational initiation; is a regulation of cellular response to stress; part of cellular response to dsRNA
Regulates: regulates regulation of translational initiation by eIF2 alpha phosphorylation
